# nucleotide-excision repair, dna damage removal

Organism: Homo sapiens
Source: Harmonizome dataset GO Biological Process Annotations 2015
Set type: biological process

The removal of the oligonucleotide that contains the DNA damage. The oligonucleotide is formed by dual incisions that flank the site of DNA damage. (Gene Ontology, GO_0000718)

Genes (20):
ERCC4 GTF2H3 XPA CCNH CDK7 GTF2H4 ERCC2 DDB2 GTF2H1 MNAT1 XPC ERCC3 RPA1 RPA2 ERCC1 RPA3 RAD23B DDB1 PNKP ERCC5

Link: http://amigo.geneontology.org/amigo/term/GO:0000718
